Set: PMC10088260-13046 2023 2651 MOESM1 ESM.xlsx-Sup Table 5-Sup Table 5 List Of Genes Included In The EGFR-related Gene Sets EGFR
Species: Homo sapiens
Database: Enrichr library Rummagene kinases
Study: PMC10088260
Set type: gene sets mined from supplementary tables of open-access papers
Resource: https://rummagene.com/

Genes (132):
- ABL1 (ABL proto-oncogene 1, non-receptor tyrosine kinase)
- ADAM17 (ADAM metallopeptidase domain 17)
- ADORA1 (adenosine A1 receptor)
- ADRA2A (adrenoceptor alpha 2A)
- AFAP1L2 (actin filament associated protein 1 like 2)
- AGR2 (anterior gradient 2, protein disulphide isomerase family member)
- AGT (angiotensinogen)
- AKT1 (AKT serine/threonine kinase 1)
- ARAP1 (ArfGAP with RhoGAP domain, ankyrin repeat and PH domain 1)
- AREG (amphiregulin)
- ARF4 (ARF GTPase 4)
- ARHGEF7 (Rho guanine nucleotide exchange factor 7)
- BCAR1 (BCAR1 scaffold protein, Cas family member)
- BCAR3 (BCAR3 adaptor protein, NSP family member)
- BRAF (B-Raf proto-oncogene, serine/threonine kinase)
- BTC (betacellulin)
- CBL (Cbl proto-oncogene)
- CBLB (Cbl proto-oncogene B)
- CBLC (Cbl proto-oncogene C)
- CCDC88A (coiled-coil and HOOK domain protein 88A)
- CDC42 (cell division cycle 42)
- CDH13 (cadherin 13)
- CEACAM1 (CEA cell adhesion molecule 1)
- CEACAM5 (CEA cell adhesion molecule 5)
- CEACAM6 (CEA cell adhesion molecule 6)
- CEACAM7 (CEA cell adhesion molecule 7)
- CHMP6 (charged multivesicular body protein 6)
- CNOT9 (CCR4-NOT transcription complex subunit 9)
- DAB2IP (DAB2 interacting protein)
- DGKD (diacylglycerol kinase delta)
- DOK1 (docking protein 1)
- DUSP3 (dual specificity phosphatase 3)
- EFEMP1 (EGF-like fibulin extracellular matrix protein 1)
- EGF (epidermal growth factor)
- EGFR (epidermal growth factor receptor)
- EPGN (epithelial mitogen)
- EPN1 (epsin 1)
- EPS15 (epidermal growth factor receptor pathway substrate 15)
- EPS15L1 (epidermal growth factor receptor pathway substrate 15 like 1)
- ERBIN (erbb2 interacting protein)
- EREG (epiregulin)
- ERRFI1 (ERBB receptor feedback inhibitor 1)
- FASLG (Fas ligand)
- FBXW7 (F-box and WD repeat domain containing 7)
- FER (FER tyrosine kinase)
- GAB1 (GRB2 associated binding protein 1)
- GAREM1 (GRB2 associated regulator of MAPK1 subtype 1)
- GPER1 (G protein-coupled estrogen receptor 1)
- GPRC5A (G protein-coupled receptor class C group 5 member A)
- GRB2 (growth factor receptor bound protein 2)
- GRB7 (growth factor receptor bound protein 7)
- HAP1 (huntingtin associated protein 1)
- HBEGF (heparin binding EGF like growth factor)
- HGS (hepatocyte growth factor-regulated tyrosine kinase substrate)
- HIP1 (huntingtin interacting protein 1)
- HIP1R (huntingtin interacting protein 1 related)
- IQGAP1 (IQ motif containing GTPase activating protein 1)
- ITGA1 (integrin subunit alpha 1)
- KIF16B (kinesin family member 16B)
- MMP9 (matrix metallopeptidase 9)
- MVB12A (multivesicular body subunit 12A)
- MVB12B (multivesicular body subunit 12B)
- MVP (major vault protein)
- NCF1 (neutrophil cytosolic factor 1)
- NCF1B (neutrophil cytosolic factor 1B (pseudogene))
- NCF1C (neutrophil cytosolic factor 1C (pseudogene))
- NCK2 (NCK adaptor protein 2)
- NEU3 (neuraminidase 3)
- NEURL1 (neuralized E3 ubiquitin protein ligase 1)
- NUP62 (nucleoporin 62)
- PDE6G (phosphodiesterase 6G)
- PDE6H (phosphodiesterase 6H)
- PDPK1 (3-phosphoinositide dependent protein kinase 1)
- PDPK2P (3-phosphoinositide dependent protein kinase 2, pseudogene)
- PIGR (polymeric immunoglobulin receptor)
- PIK3C2A (phosphatidylinositol-4-phosphate 3-kinase catalytic subunit type 2 alpha)
- PIK3CA (phosphatidylinositol-4,5-bisphosphate 3-kinase catalytic subunit alpha)
- PIK3R1 (phosphoinositide-3-kinase regulatory subunit 1)
- PLAUR (plasminogen activator, urokinase receptor)
- PLCE1 (phospholipase C epsilon 1)
- PLCG1 (phospholipase C gamma 1)
- PSEN1 (presenilin 1)
- PSG1 (pregnancy specific beta-1-glycoprotein 1)
- PSG3 (pregnancy specific beta-1-glycoprotein 3)
- PSG4 (pregnancy specific beta-1-glycoprotein 4)
- PSG6 (pregnancy specific beta-1-glycoprotein 6)
- PSG7 (pregnancy specific beta-1-glycoprotein 7)
- PSG8 (pregnancy specific beta-1-glycoprotein 8)
- PSG9 (pregnancy specific beta-1-glycoprotein 9)
- PTK2 (protein tyrosine kinase 2)
- PTK2B (protein tyrosine kinase 2 beta)
- PTK6 (protein tyrosine kinase 6)
- PTPN11 (protein tyrosine phosphatase non-receptor type 11)
- PTPN12 (protein tyrosine phosphatase non-receptor type 12)
- PTPN2 (protein tyrosine phosphatase non-receptor type 2)
- PTPN3 (protein tyrosine phosphatase non-receptor type 3)
- PTPRJ (protein tyrosine phosphatase receptor type J)
- RAB7A (RAB7A, member RAS oncogene family)
- RASSF2 (Ras association domain family member 2)
- REPS2 (RALBP1 associated Eps domain containing 2)
- RHBDF1 (rhomboid 5 homolog 1)
- RHBDF2 (rhomboid 5 homolog 2)
- RNF115 (ring finger protein 115)
- RNF126 (ring finger protein 126)
- RPS6KA5 (ribosomal protein S6 kinase A5)
- SACK1A (scaffolding CK1 anchoring protein A)
- SACK1B (scaffolding CK1 anchoring protein B)
- SH3GL2 (SH3 domain containing GRB2 like 2, endophilin A1)
- SH3KBP1 (SH3 domain containing kinase binding protein 1)
- SHC1 (SHC adaptor protein 1)
- SHC3 (SHC adaptor protein 3)
- SHKBP1 (SH3KBP1 binding protein 1)
- SLC30A10 (solute carrier family 30 member 10)
- SNX5 (sorting nexin 5)
- SNX6 (sorting nexin 6)
- SOCS4 (suppressor of cytokine signaling 4)
- SOCS5 (suppressor of cytokine signaling 5)
- SOS1 (SOS Ras/Rac guanine nucleotide exchange factor 1)
- SOX9 (SRY-box transcription factor 9)
- SPRY1 (sprouty RTK signaling antagonist 1)
- SPRY2 (sprouty RTK signaling antagonist 2)
- SRC (SRC proto-oncogene, non-receptor tyrosine kinase)
- STAM (signal transducing adaptor molecule)
- STAM2 (signal transducing adaptor molecule 2)
- TGFA (transforming growth factor alpha)
- TGFB1 (transforming growth factor beta 1)
- TSG101 (tumor susceptibility 101)
- VIL1 (villin 1)
- VPS25 (vacuolar protein sorting 25 homolog)
- WDR54 (WD repeat domain 54)
- ZFYVE28 (zinc finger FYVE-type containing 28)
- ZGPAT (zinc finger CCCH-type and G-patch domain containing)
